Organism: Macaca mulatta
Source: Gene Ontology annotations
Aspect: biological process
Evidence codes: IEA electronic annotation

Genes annotated directly (3):
- DPYD (dihydropyrimidine dehydrogenase): involved in, IEA
- NT5C (5', 3'-nucleotidase, cytosolic): involved in, IEA
- NT5M (5',3'-nucleotidase, mitochondrial): involved in, IEA

GO term: TMP catabolic process
The chemical reactions and pathways resulting in the breakdown of TMP, ribosylthymine monophosphate.
Identifier: GO:0046045
Synonyms: TMP breakdown; TMP catabolism; TMP degradation
Parent terms: is a pyrimidine ribonucleoside monophosphate catabolic process; is a pyrimidine ribonucleotide catabolic process; is a TMP metabolic process
